Disease: autosomal recessive intellectual developmental disorder 67
Species: Mus musculus
Database: Alliance of Genome Resources disease annotations
Description: An autosomal recessive intellectual developmental disorder that has material basis in homozygous mutation or compound heterozygous mutation in the EIF3F gene on chromosome 11p15.
Identifier: DOID:0081228
Synonyms: EIF3F-RELATED CONDITION; Mental Retardation, Autosomal Recessive 67; MRT67
Parent terms: is a autosomal recessive intellectual developmental disorder
Evidence codes: IEA electronic annotation

Associated genes (1):
- Eif3f (eukaryotic translation initiation factor 3, subunit F): implicated via orthology, IEA based on EIF3F (Hsa)
